# ZNF160

Organism: Homo sapiens
Source: miEAA, miRTarBase mature

microRNAs (6):
hsa-miR-122-5p hsa-miR-155-5p hsa-miR-335-3p hsa-miR-4639-3p hsa-miR-4639-5p hsa-miR-6794-3p
